# mild cognitive impairment

Organism: Homo sapiens
Source: Rat Genome Database disease ontology annotations
Evidence codes: IAGP association of genotype and phenotype; IDA direct assay; IEP expression pattern

A cognitive disorder that is characterized by objective impairment in cognition with minimal impairment of their capacity to undertake the instrumental activities of daily living.

Genes annotated directly (7):
- RBCK1 (RANBP2-type and C3HC4-type zinc finger containing 1): IAGP from ClinVar PMID:25741868
- USP9X (ubiquitin specific peptidase 9 X-linked): IAGP from ClinVar PMID:25741868
- SLC6A3 (solute carrier family 6 member 3): susceptibility, IAGP PMID:25237117
- ANKK1 (ankyrin repeat and kinase domain containing 1): susceptibility, IAGP PMID:25237117
- NEFL (neurofilament light chain): IEP PMID:29391125
- AGER (advanced glycosylation end-product specific receptor): IDA PMID:22415896
- AGXT2 (alanine--glyoxylate aminotransferase 2): IAGP PMID:37120436

Identifier: DOID:0080832
Synonyms: mild cognitive impairments; mild neurocognitive disorder; mild neurocognitive disorders
Parent terms: is a Cognitive Dysfunction
